High in human RG
Homo sapiens, Enrichr library Enrichr Users Contributed Lists 2020

Set type: gene lists contributed by users
Resource: https://maayanlab.cloud/Enrichr

Genes (157):
ADNP, AFMID, ANKRD10, ANKRD40, APOL1, APOL2, ARHGEF10, ARHGEF40, ARSB, ASB3, AXL, BCL10, BICC1, BMPR1B, BROX, CASP2, CBFA2T2, CBR4, CDK11A, CDK11B, CHCHD3, CHIC2, CNTNAP3, CNTNAP3B, CNTNAP3C,
COG8, CRLF3, CSTB, CTTN, CXXC4, DDAH1, DDHD1, DFFA, ECH1, EFR3B, EIF1AD, ETNK1, FAM110B, FNIP1, FOXK1, GGCT, GOSR1, GPR75-ASB3, GTF2H2, GTF2H2C, GTF2H2C_2, GTF2IRD2, GTF2IRD2B, HAUS5, HNRNPA1,
HNRNPA1L2, HNRNPA1L3, ID2, INSR, JPX, KIF5A, LETM1, LPAR2, LPP, LRRC37A, LRRC37A2, LRRC37A3, LRRC37B, LSS, MAGI3, MDM2, MED14, MED28, MSI1, NAV3, NDUFV3, NGRN, NOL4L, NONO, NTRK2,
NUDT3, NUP155, NUP50, PAFAH1B2, PAN3, PAPOLA, PCMTD1, PCYOX1, PDE4DIP, PDXDC1, PDXDC2P, PIP4K2A, POLR2J, POLR2J2, POLR2J3, PRDM16, PRDM2, PRKCA, PSMG3, PTBP2, PTEN, PTPRS, PTPRZ1, RAD52, RAF1,
RANBP2, RAP1GDS1, RAP2B, RNF149, RPL36A, RPS4X, RRN3, RRN3P2, RRP15, SAR1A, SCRG1, SERINC5, SGPL1, SKIDA1, SKIL, SLC1A3, SLC35E2A, SLC35E2B, SLC35F1, SLX4IP, SMAD9, SMN1, SMN2, SORT1, SRCAP,
SRGAP2, SRPRB, SRSF6, STRN3, SUGT1, SULT1C3, SULT1C4, SYNJ2BP, TARBP1, TGFBR1, THUMPD1, TIAL1, TLK1, TMED4, TMEM33, TMEM41B, TOB1, TRIM59, TSPYL1, TSPYL6, TULP4, VPS53, WASF3, ZDHHC2, ZNF266,
ZNF286A, ZNF286B, ZNF493, ZNF532, ZNF561, ZNF562, ZNF600
